# Pilarowski-Bjornsson syndrome

Organism: Homo sapiens
Source: GenCC gene-disease validity submissions

Genes (1):
- CHD1 (chromodomain helicase DNA binding protein 1): limited (autosomal dominant, Ambry Genetics); limited (unknown, Labcorp Genetics (formerly Invitae)) PMID:28866611; supportive (autosomal dominant, Orphanet) PMID:28866611; strong (autosomal dominant, G2P) PMID:28866611

Identifier: MONDO:0060568
